LIMK1
Homo sapiens, Harmonizome dataset PhosphoSitePlus Substrates of Kinases

LIM domain kinase 1. There are approximately 40 known eukaryotic LIM proteins, so named for the LIM domains they contain. LIM domains are highly conserved cysteine-rich structures containing 2 zinc fingers. Although zinc fingers usually function by binding to DNA or RNA, the LIM motif probably mediates protein-protein interactions. LIM kinase-1 and LIM kinase-2 belong to a small subfamily with a unique combination of 2 N-terminal LIM motifs and a C-terminal protein kinase domain. LIMK1 is a serine/threonine kinase that regulates actin polymerization via phosphorylation and inactivation of the actin binding factor cofilin. This protein is ubiquitously expressed during development and plays a role in many cellular processes associated with cytoskeletal structure. This protein also stimulates axon growth and may play a role in brain development. LIMK1 hemizygosity is implicated in the impaired visuospatial constructive cognition of Williams syndrome. Alternative splicing results in multiple transcript variants encoding distinct isoforms.[provided by RefSeq, Feb 2011] (NCBI Entrez Gene Database, 3984)

Link: http://www.ncbi.nlm.nih.gov/gene/3984
Set type: kinase
Association: substrate-kinase associations from low-throughput or high-throughput phosphoproteomics data
Measurement: association by data aggregation

Genes (2):
- CFL1 (cofilin 1)
- DSTN (destrin, actin depolymerizing factor)
